Organism: Mus musculus
Source: Alliance of Genome Resources disease annotations
Evidence codes: IEA electronic annotation

Associated genes (1):
- Col2a1 (collagen, type II, alpha 1): implicated via orthology, IEA based on COL2A1 (Hsa)

Disease: multiple epiphyseal dysplasia with myopia and deafness
A syndrome characterized by typically mild epiphyseal dysplasia, progessive myopia, retinal thinning, crenated cataracts, conductive deafness and brachydactyly that has material basis in heterozygous mutation in the COL2A1 gene on chromosome 12q13.11.
Identifier: DOID:0111348
Synonyms: EDMMD; multiple epiphyseal dysplasia, Beighton type; multiple epiphyseal dysplasia-myopia-deafness syndrome; multiple epiphyseal dysplasia with myopia and conductive deafness
Parent terms: is a autosomal dominant disease; is a myopia; is a multiple epiphyseal dysplasia; is a syndrome; is a Conductive Hearing Loss
